# Hypochondriasis

Organism: Homo sapiens
Source: Harmonizome dataset DISEASES Text-mining Gene-Disease Association Evidence Scores 2025
Set type: disease
Association: gene-disease associations from automated text-mining of biomedical literature
Measurement: association by text-mining

Genes (49):
SLC6A4, PIR, MAOA, HTR1A, MAOB, BDNF, POMC, OXT, HTR2A, OSTF1, HTR2C, CRP, SLC1A1, SLC6A3, IL6, COMT, CRHR1, ACCS, SLC6A2, TRIM32, CBX8, SPSB3, PRL, ELP6, INS,
SPSB4, CRH, GRAP2, IL1B, NTF3, TAC1, DRD2, NR3C1, HTR1B, POLI, TNF, OR2T4, WFDC1, C1orf210, PIRT, DLGAP3, GRIN2B, PURG, NGF, FKBP5, ATP12A, ATP4A, MFF, GPT
